Organism: Homo sapiens
Source: Rat Genome Database Vertebrate Trait annotations
Evidence codes: ISO sequence orthology

Genes annotated directly (1):
- NR4A1 (nuclear receptor subfamily 4 group A member 1): ISO PMID:24722447

Trait: blood pressure trait
Any measurable or observable characteristic related to the hydrostatic force exerted by the blood perpendicular to the blood-tissue surface.
Identifier: VT:0000183
Parent terms: is a hemodynamics trait
